microRNA set: transcytosis (GO:0045056)
Species: Rattus norvegicus
Database: miEAA, GO Annotations indirect mature

microRNAs (5):
- rno-miR-378a-3p
- rno-miR-320-3p
- rno-miR-125a-3p
- rno-miR-125a-5p
- rno-miR-455-5p
